Organism: Homo sapiens
Source: miEAA, NPInter precursor

microRNAs (4):
- hsa-mir-206
- hsa-mir-411
- hsa-mir-24-1
- hsa-mir-421

microRNA set: CTC-425F1.4
